Organism: Homo sapiens
Source: miEAA, miRPathDB GO Biological process mature

microRNAs (33):
hsa-miR-422a, hsa-miR-21-5p, hsa-miR-15a-5p, hsa-miR-143-3p, hsa-miR-497-5p, hsa-miR-139-5p, hsa-miR-184, hsa-miR-195-5p, hsa-miR-186-5p, hsa-miR-181a-5p, hsa-miR-155-5p, hsa-miR-451a, hsa-miR-126-3p, hsa-miR-29b-3p, hsa-miR-1-3p, hsa-miR-26a-5p, hsa-miR-34a-5p, hsa-miR-19a-3p, hsa-miR-16-5p, hsa-miR-203a-3p, hsa-miR-199a-5p, hsa-miR-574-3p, hsa-miR-146a-5p, hsa-miR-199a-3p, hsa-miR-29a-3p,
hsa-miR-200b-3p, hsa-miR-15b-5p, hsa-miR-3191-5p, hsa-miR-125a-5p, hsa-miR-125b-5p, hsa-miR-218-5p, hsa-miR-200c-3p, hsa-miR-429

microRNA set: regulation of peptidyl-serine phosphorylation
